serine/threonine protein kinase complex
Xenopus tropicalis, Gene Ontology annotations

A protein complex which is capable of protein serine/threonine kinase activity.

Identifier: GO:1902554
Parent terms: is a protein kinase complex
Child terms with annotated genes: cyclin-dependent protein kinase holoenzyme complex (47); cAMP-dependent protein kinase complex (14); protein kinase CK2 complex (2); phosphorylase kinase complex (6); IkappaB kinase complex (3); protein kinase 5 complex (3); Dbf4-dependent protein kinase complex (2); carboxy-terminal domain protein kinase complex (15); activin receptor complex (7); Atg1/ULK1 kinase complex (3)
Aspect: cellular component
Evidence codes: IBA biological aspect of ancestor

Genes annotated directly (2):
- stradb (STE20-related kinase adaptor beta): part of, IBA
- strada (STE20-related kinase adaptor alpha): part of, IBA

Further genes annotated to more specific terms (87):
- acvr1b (activin A receptor type 1B)
- acvr1c (activin A receptor type 1C)
- acvr2a (activin A receptor type 2A)
- acvr2b (activin A receptor type 2B)
- akap14 (A-kinase anchoring protein 14)
- atg101 (autophagy related 101)
- atg13 (autophagy related 13)
- ccna1 (cyclin A1)
- ccna2 (cyclin A2)
- ccnb1 (cyclin B1)
- ccnb1.2 (cyclin B1 gene 2)
- ccnb2 (cyclin B2)
- ccnb3 (cyclin B3)
- ccnb5 (cyclin B5)
- ccnd1 (cyclin D1)
- ccndx (cyclin Dx)
- ccne1 (cyclin E1)
- ccne2 (cyclin E2)
- ccnf (cyclin F)
- ccnh (cyclin H)
- ccni (cyclin I)
- ccni2 (cyclin I family, member 2)
- ccnj (cyclin J)
- ccnk (cyclin K)
- ccno (cyclin O)
- ccnp (cyclin P)
- ccnt1 (cyclin T1)
- ccnt2 (cyclin T2)
- ccny (cyclin Y)
- cdk1 (cyclin-dependent kinase 1)
- cdk12 (cyclin-dependent kinase 12)
- cdk13 (cyclin-dependent kinase 13)
- cdk14 (cyclin-dependent kinase 14)
- cdk15 (cyclin-dependent kinase 15)
- cdk16 (cyclin-dependent kinase 16)
- cdk18 (cyclin-dependent kinase 18)
- cdk19 (cyclin-dependent kinase 19)
- cdk2 (cyclin-dependent kinase 2)
- cdk4 (cyclin-dependent kinase 4)
- cdk5 (cyclin-dependent kinase 5)
- cdk5r1 (cyclin-dependent kinase 5, regulatory subunit 1 (p35))
- cdk5r2 (cyclin-dependent kinase 5, regulatory subunit 2 (p39))
- cdk6 (cyclin-dependent kinase 6)
- cdk7 (cyclin-dependent kinase 7)
- cdk9 (cyclin-dependent kinase 9)
- cdkn1a (cyclin-dependent kinase inhibitor 1A)
- chuk (component of inhibitor of nuclear factor kappa B kinase complex)
- cks1b (CDC28 protein kinase regulatory subunit 1B)
- cnppd1 (cyclin Pas1/PHO80 domain containing 1)
- csnk2a1 (casein kinase 2, alpha 1 polypeptide)
- csnk2b (casein kinase 2 beta)
- dbf4 (DBF4 zinc finger)
- dbf4b (DBF4 zinc finger B)
- ercc3 (excision repair cross-complementation group 3)
- gtf2h1 (general transcription factor IIH subunit 1)
- gtf2h2 (general transcription factor IIH subunit 2)
- gtf2h3 (general transcription factor IIH subunit 3)
- gtf2h4 (general transcription factor IIH subunit 4)
- gtf2h5 (general transcription factor IIH subunit 5)
- ikbkb (inhibitor of kappa light polypeptide gene enhancer in B-cells, kinase beta)
- ikbkg (inhibitor of nuclear factor kappa B kinase subunit gamma)
- LOC100493728 (serine/threonine-protein kinase N1-like)
- LOC100498128 (cyclin-dependent kinase 5 activator 1)
- LOC101734328 (serine/threonine-protein kinase N1)
- LOC108647353 (cAMP-dependent protein kinase catalytic subunit gamma-like)
- LOC108648321 (serine/threonine-protein kinase N1-like)
- LOC116407785 (serine/threonine-protein kinase N2-like)
- LOC116408593 (serine/threonine-protein kinase N1-like)
- mnat1 (MNAT1, CDK activating kinase assembly factor)
- phka1 (phosphorylase kinase, alpha 1 (muscle))
- phka1p1
- phka2 (phosphorylase kinase, alpha 2 (liver))
- phkb (phosphorylase kinase, beta)
- phkg1 (phosphorylase kinase, gamma 1 (muscle))
- phkg2 (phosphorylase kinase, gamma 2 (testis))
- prkaca (protein kinase, cAMP-dependent, alpha catalytic subunit)
- prkacb (protein kinase cAMP-activated catalytic subunit beta)
- prkar1a (protein kinase cAMP-dependent type I regulatory subunit alpha)
- prkar1b (protein kinase, cAMP-dependent, regulatory subunit type I beta)
- prkar2a (protein kinase, cAMP-dependent, regulatory subunit type II alpha)
- prkar2b (protein kinase, cAMP-dependent, regulatory subunit type II beta)
- prkx (protein kinase cAMP-dependent X-linked catalytic subunit)
- rb1cc1 (RB1 inducible coiled-coil 1)
- ripply2 (ripply transcriptional repressor 2)
- tgfbr1 (transforming growth factor beta receptor I)
- tgfbr2 (transforming growth factor beta receptor 2)
- tgfbr2l (transforming growth factor, beta receptor 2 like)
